# B.alapaa

Organism: Caenorhabditis elegans
Source: WormBase anatomy annotations

post-embryonic cell of pedigree B.alapaa

Genes expressed here (1):
- lin-29 (C2H2-type domain-containing protein;Zinc finger transcription factor lin-29): WBPaper00003403

Identifier: WBbt:0007049
Parent terms: is a post-embryonic cell
